Gene list: 3a,4b,12a-Trihydroxy-5b-cholanoic acid
Species: Homo sapiens
Database: Harmonizome dataset HMDB Metabolites of Enzymes
Link: http://www.hmdb.ca/metabolites/HMDB00330
Set type: metabolite
Association: protein-metabolite associations by manual literature curation
Measurement: association by literature curation

Genes (9):
SLCO1B3 SLC10A2 ABCC3 SLCO1A2 SLC10A1 FABP6 SLCO1B1 ABCB11 SLCO4A1
